Gene set: Tonsil-L2-Mast Cells
Species: Homo sapiens
Database: Enrichr library Azimuth 2023
Set type: marker genes of a cell type
Resource: https://azimuth.hubmapconsortium.org/

Genes (9):
GCSAML SLC45A3 NTRK1 PTGS2 DYNLT5 KLHDC7A TAL1 PBX1 CNRIP1
